# Bd syndrome

Organism: Homo sapiens
Source: Enrichr library Rare Diseases AutoRIF ARCHS4 Predictions
Set type: genes associated with a disease
Resource: https://amp.pharm.mssm.edu/geneshot/

Genes (200):
WAS, SAMSN1, GRAMD1A, ADA2, RASSF5, OAS2, NCF1, HLA-B, TRIM25, AMPD3, PARP12, TNFRSF14, IFI30, TNFAIP2, NCF1C, SECTM1, HELZ2, CSF2RB, MGAT1, NCKAP1L, HLA-A, THEMIS2, ELF4, CD48, FERMT3,
EHBP1L1, STX11, MYO1G, ARHGAP27, ACSL1, IL6R, RELB, SIGLEC1, CCRL2, HCK, CD40, LGALS9, LILRB1, CSK, CCR5, PTPN6, LILRA6, SBNO2, TAP1, PPP1R18, FMNL1, RHOG, OASL, STAT5A, VAV1,
MPEG1, PRKCD, NCF2, TCIRG1, TICAM1, CTSS, SOD2, NFKB1, PPM1M, GPR84, LILRB2, LAPTM5, TLR8, CASP5, PLAUR, CD274, OSCAR, SLC43A2, STXBP2, AOAH, LSP1, NLRC5, CORO1A, PSAP, IL4R,
PML, RUNX3, CCR1, GBP2, APOBR, TNFAIP8, MX2, CEBPB, TLR2, ZC3H12A, AQP9, STAT6, UNC93B1, MAN2B1, WIPF1, PFKFB3, PTAFR, MMP19, CD68, LITAF, PIM3, IRF7, CYTH1, IFNGR2, LCP2,
GPSM3, PIK3R5, SQOR, ARHGAP30, TGFB1, ARAP1, EMILIN2, LYN, CD53, TYROBP, IRF5, IFI35, SIRPA, ARRB2, PLEKHO1, OGFR, GRN, CTSZ, C5AR1, SH3BP1, CYBA, TBXAS1, C3AR1, LILRB3, TRAF1,
IFIH1, PLEKHO2, LILRB4, VASP, FGR, SLC15A3, IL15RA, IL1RN, SPI1, CD4, DOCK2, SMAP2, ELL, CYTH4, LCP1, BCL3, SLAMF7, MOB3C, HCLS1, NCF1B, IRF1, TYMP, NPL, TNIP1, ZNFX1,
PILRA, MAPKAPK2, SOCS3, ICAM1, ARHGAP45, PIK3AP1, SUSD6, MSC, TNF, IL10RA, RNF19B, RIN3, PLCB2, EFHD2, ITGAX, MYO9B, ADAM8, NFKBIE, ISG20, IRAK2, ADGRE5, AP5B1, FCER1G, NOD2, APOL3,
STK40, SOCS1, GPR132, PTPN1, TMEM127, IRF9, FCGRT, SIGLEC9, ADGRE2, TOM1, SLAMF1, ARHGAP4, ARID5A, DHX58, SLC2A6, NFKB2, EHD1, GMIP, ADORA2A, PARP10, RAPGEF1, TNFRSF1B, HLA-E, NINJ1, RPS6KA1
